# neuropeptide signaling pathway

Organism: Rattus norvegicus
Source: Gene Ontology annotations
Aspect: biological process
Evidence codes: IBA biological aspect of ancestor; IDA direct assay; IEA electronic annotation; IEP expression pattern; IMP mutant phenotype; ISO sequence orthology; ISS sequence or structural similarity; NAS non-traceable author statement; TAS traceable author statement

A G protein-coupled receptor signaling pathway initiated by a neuropeptide binding to its receptor on the surface of a target cell, and ending with the regulation of a downstream cellular process.

Genes annotated directly (38):
- Gal (galanin and GMAP prepropeptide): acts upstream of or within, ISO | involved in, TAS PMID:12119556; IBA
- Ucn (urocortin): involved in, IDA PMID:11784785; IBA
- Npy (neuropeptide Y): involved in, IMP PMID:15703301; IMP PMID:16040808; IBA
- Gpr83 (G protein-coupled receptor 83): involved in, IBA; ISO
- Npr3 (natriuretic peptide receptor 3): involved in, IDA (part of positive regulation of relaxation of smooth muscle) PMID:9843699
- Grp (gastrin releasing peptide): acts upstream of or within, ISO | involved in, IMP PMID:12419521; IEA; IBA
- Nmu (neuromedin U): acts upstream of or within, IDA PMID:15635449 | involved in, IBA; IEA; ISO
- Nmur2 (neuromedin U receptor 2): acts upstream of or within, ISO | involved in, IBA; ISO
- Glp1r (glucagon-like peptide 1 receptor): involved in, TAS PMID:12093887; IEA
- Rapgef2 (Rap guanine nucleotide exchange factor 2): involved in, ISS; ISO
- Tyro3 (TYRO3 protein tyrosine kinase): acts upstream of or within, ISO
- Pnoc (prepronociceptin): involved in, IDA PMID:11826101; IEA; IBA
- Crhr1 (corticotropin releasing hormone receptor 1): involved in, IDA PMID:11784785
- Agrp (agouti related neuropeptide): acts upstream of or within, ISO | involved in, IEP PMID:10875247; IBA; IEA; ISO
- Ecel1 (endothelin converting enzyme-like 1): involved in, IDA PMID:12417666
- Glrb (glycine receptor, beta): involved in, IEA; ISO; ISS PMID:8717357
- Glra1 (glycine receptor, alpha 1): involved in, ISO; ISS PMID:2155780
- Npffr1 (neuropeptide FF receptor 1): involved in, IDA PMID:11025660; IBA; ISO
- Crcp (CGRP receptor component): acts upstream of or within, ISO
- Sstr2 (somatostatin receptor 2): acts upstream of or within, ISO | involved in, IBA
- Nms (neuromedin S): acts upstream of or within, IDA PMID:15635449
- Gnaq (G protein subunit alpha q): involved in, IEA; ISO
- Sorl1 (sortilin related receptor 1): involved in, IEA; ISO
- Npvf (neuropeptide VF precursor): involved in, IMP PMID:11481330; IEA; IBA; ISO
- Gpr37 (G protein-coupled receptor 37): involved in, IEA; ISO
- Tacr1 (tachykinin receptor 1): involved in, TAS PMID:12595694
- Cort (cortistatin): involved in, IDA PMID:11817718
- Hcrtr2 (hypocretin receptor 2): involved in, IDA PMID:9491897; IBA; IEA; ISO
- Sstr1 (somatostatin receptor 1): acts upstream of or within, ISO | involved in, IBA
- Galr3 (galanin receptor 3): involved in, IDA PMID:9722565
- Calca (calcitonin-related polypeptide alpha): acts upstream of or within, ISO
- Adcyap1 (adenylate cyclase activating polypeptide 1): involved in, NAS PMID:11959368; IDA PMID:23800469; IBA; ISO
- Oprd1 (opioid receptor, delta 1): acts upstream of or within, ISO | involved in, IBA
- Npsr1 (neuropeptide S receptor 1): involved in, ISS; ISO
- Nts (neurotensin): involved in, IBA; ISO
- Qrfp (pyroglutamylated RFamide peptide): involved in, ISS; IBA; IEA; ISO
- Nmur1 (neuromedin U receptor 1): acts upstream of or within, ISO | involved in, IDA PMID:10783389; IBA; ISO
- Hcrtr1 (hypocretin receptor 1): involved in, IDA PMID:12697296; IBA; IEA; ISO

Genes annotated directly: involved in, ISO (4):
- Glra2 (glycine receptor, alpha 2)
- Gnai1 (G protein subunit alpha i1)
- Rela (RELA proto-oncogene, NF-kB subunit)
- Ecrg4 (ECRG4 augurin precursor)

Genes annotated directly: involved in, IBA (29):
- Gpr165 (G protein-coupled receptor 165)
- Ntsr2 (neurotensin receptor 2)
- Npy1r (neuropeptide Y receptor Y1)
- Ltb4r2 (leukotriene B4 receptor 2)
- Cysltr1 (cysteinyl leukotriene receptor 1)
- Gpr84 (G protein-coupled receptor 84)
- Oprk1 (opioid receptor, kappa 1)
- Prlhr (prolactin releasing hormone receptor)
- Ppy (pancreatic polypeptide)
- Cckbr (cholecystokinin B receptor)
- Pyy (peptide YY)
- Oprl1 (opioid related nociceptin receptor 1)
- Npy5r (neuropeptide Y receptor Y5)
- Kiss1r (KISS1 receptor)
- Ptgdr2 (prostaglandin D2 receptor 2)
- Gpr149 (G protein-coupled receptor 149)
- Cysltr2 (cysteinyl leukotriene receptor 2)
- Galr1 (galanin receptor 1)
- Sstr5 (somatostatin receptor 5)
- Sstr3 (somatostatin receptor 3)
- Nppb (natriuretic peptide B)
- Npbwr1 (neuropeptides B and W receptor 1)
- Npy4r (neuropeptide Y receptor Y4)
- Oprm1 (opioid receptor, mu 1)
- Uts2r (urotensin 2 receptor)
- Crh (corticotropin releasing hormone)
- Sstr4 (somatostatin receptor 4)
- Cmklr2 (chemerin chemokine-like receptor 2)
- Ltb4r (leukotriene B4 receptor)

Genes annotated directly: involved in, IBA; IEA; ISO (4):
- Ntsr1 (neurotensin receptor 1)
- Npff (neuropeptide FF-amide peptide precursor)
- Npffr2 (neuropeptide FF receptor 2)
- Nppa (natriuretic peptide A)

Genes annotated directly: involved in, IEA (23):
- Brs3 (bombesin receptor subtype 3)
- Gpr139 (G protein-coupled receptor 139)
- Gpr143 (G protein-coupled receptor 143)
- Gpr171 (G protein-coupled receptor 171)
- Grpr (gastrin releasing peptide receptor)
- Hcrt (hypocretin neuropeptide precursor)
- Mc1r (melanocortin 1 receptor)
- Mc2r (melanocortin 2 receptor)
- Mc3r (melanocortin 3 receptor)
- Mc4r (melanocortin 4 receptor)
- Mc5r (melanocortin 5 receptor)
- Mrgprx3 (MAS related GPR family member X3)
- Nmbr (neuromedin B receptor)
- Nps (neuropeptide S)
- Npy2r (neuropeptide Y receptor Y2)
- Pgr15l (G protein-coupled receptor 15-like)
- Prokr1 (prokineticin receptor 1)
- Prokr2 (prokineticin receptor 2)
- Pth2 (parathyroid hormone 2)
- Qrfpr (pyroglutamylated RFamide peptide receptor)
- Qrfprl (pyroglutamylated RFamide peptide receptor like)
- Scg5 (secretogranin V)
- Sort1 (sortilin 1)

Genes annotated directly: involved in, IEA; IBA (4):
Mchr1 Nmb Pdyn Penk

Further genes annotated to more specific terms (1):
Galr2

Identifier: GO:0007218
Synonyms: neuropeptide signalling pathway
Parent terms: is a G protein-coupled receptor signaling pathway
Child terms with annotated genes: galanin-activated signaling pathway (2)
